Organism: Caenorhabditis elegans
Source: TFLink, small- and large-scale evidence

Targets (22):
atad-3, cfim-2, chst-1, dnj-28, ears-2, eel-1, gap-3, idhg-1, lev-9, mlcd-1, mom-1, mrps-28, mrt-2, nrde-2, plrg-1, rnf-121, rpl-15, rpl-3, sre-1, sre-23, supr-1, tasp-1

Transcription factor: ets-7 (ETS domain-containing protein ets-7)
